Compounds and their targets, DGIdb
Organism: Homo sapiens

LEVALLORPHAN TARTRATE: OPRK1 (agonist; ChEMBL); OPRM1 (inhibitor; ChEMBL)
DIFELIKEFALIN: OPRK1 (agonist; ChEMBL, GuideToPharmacology, TTD, TdgClinicalTrial)
ASIMADOLINE: OPRK1 (agonist; ChEMBL, TTD, TdgClinicalTrial)
BENZHYDROCODONE HYDROCHLORIDE: OPRK1 (agonist; ChEMBL, TdgClinicalTrial); OPRM1 (agonist; ChEMBL, TdgClinicalTrial); OPRD1 (agonist; ChEMBL, TdgClinicalTrial)
U69593: OPRK1 (agonist; DTC, GuideToPharmacology)
SALVINORIN A: OPRK1 (agonist; DTC, GuideToPharmacology, TTD); OPN4 (TTD); OPRD1 (TTD)
TIFLUADOM: OPRK1 (agonist; GuideToPharmacology)
NALFURAFINE: OPRK1 (agonist; GuideToPharmacology)
E2078: OPRK1 (agonist; GuideToPharmacology)
β-NEOENDORPHIN: OPRK1 (agonist; GuideToPharmacology)
PROBE 1.1 [PMID: 24187130]: OPRK1 (agonist; GuideToPharmacology)
α-NEOENDORPHIN: OPRK1 (agonist; GuideToPharmacology)
MP1104: OPRK1 (agonist; GuideToPharmacology)
PROBE 2.1 [PMID: 24187130]: OPRK1 (agonist; GuideToPharmacology)
NORMORPHINE: OPRK1 (agonist; GuideToPharmacology); OPRD1 (agonist; GuideToPharmacology); OPRM1 (agonist; GuideToPharmacology)
AR-M1000390: OPRK1 (agonist; GuideToPharmacology); OPRD1 (agonist; GuideToPharmacology); OPRM1 (agonist; GuideToPharmacology)
ETHYLKETOCYCLAZOCINE: OPRK1 (agonist; GuideToPharmacology); OPRD1 (agonist; GuideToPharmacology); OPRM1 (agonist; GuideToPharmacology)
(-)-BREMAZOCINE: OPRK1 (agonist; GuideToPharmacology); OPRD1 (agonist; GuideToPharmacology); OPRM1 (inhibitor; GuideToPharmacology)
ETORPHINE: OPRK1 (agonist; GuideToPharmacology); OPRM1 (agonist; GuideToPharmacology); OPRD1 (agonist; GuideToPharmacology)
DYNORPHIN B: OPRK1 (agonist; GuideToPharmacology); OPRM1 (agonist; GuideToPharmacology); OPRD1 (agonist; GuideToPharmacology)
DYNORPHIN A: OPRK1 (agonist; GuideToPharmacology); OPRM1 (agonist; GuideToPharmacology); OPRD1 (agonist; GuideToPharmacology)
DYNORPHIN-(1-11): OPRK1 (agonist; GuideToPharmacology); OPRM1 (agonist; GuideToPharmacology); OPRD1 (agonist; GuideToPharmacology)
SR16835: OPRK1 (agonist; GuideToPharmacology); OPRM1 (agonist; GuideToPharmacology); OPRL1 (agonist; GuideToPharmacology)
ENADOLINE: OPRK1 (agonist; GuideToPharmacology, TTD)
BTRX-335140: OPRK1 (inhibitor; ChEMBL)
NALTREXONE HYDROCHLORIDE: OPRK1 (inhibitor; ChEMBL, DTC); OPRD1 (inhibitor; ChEMBL); OPRM1 (inhibitor; ChEMBL)
JDTIC: OPRK1 (inhibitor; GuideToPharmacology)
[3H]DIPRENORPHINE: OPRK1 (inhibitor; GuideToPharmacology); OPRD1 (agonist; GuideToPharmacology)
BTRX-246040: OPRL1 (TTD)
SER-100: OPRL1 (TTD)
SCH-486757: OPRL1 (agonist; ChEMBL)
[ARG14LYS15]N/OFQ: OPRL1 (agonist; GuideToPharmacology)
AC-RYYRIK-NH2: OPRL1 (agonist; GuideToPharmacology)
PWT2-N/OFQ: OPRL1 (agonist; GuideToPharmacology)
UFP-112: OPRL1 (agonist; GuideToPharmacology)
RO64-6198: OPRL1 (agonist; GuideToPharmacology)
AT-403: OPRL1 (agonist; GuideToPharmacology)
MCOPPB: OPRL1 (agonist; GuideToPharmacology)
N/OFQ-(1-13)-NH2: OPRL1 (agonist; GuideToPharmacology)
[F/G]N/OFQ-(1-13)-NH2: OPRL1 (agonist; GuideToPharmacology)
